Organism: Homo sapiens
Source: Enrichr library PFOCR Pathways 2023
Set type: genes read from a pathway figure of a published paper
Resource: https://pfocr.wikipathways.org/

Genes (16):
TFG, IGFBP1, ERBB2, ALK, IGF1R, ERBB3, EGFR, CD74, LAT2, NRG1, SDC4, MET, EML4, KRAS, IGFBP4, MAK

Set: PMC7082279 F1
Study: PMC7082279
